Organism: Homo sapiens
Source: Harmonizome dataset Pathway Commons Protein-Protein Interactions
Set type: interacting protein
Association: protein-protein associations from low-throughput or high-throughput protein-protein interaction data
Measurement: association by data aggregation

Genes (179):
ALYREF, ASF1A, BCLAF1, CAPRIN1, CELF2, CIRBP, CNBP, CPSF1, CPSF3, CPSF6, CPSF7, CSDE1, DAZAP1, DBR1, DDX1, DDX3X, DDX5, DDX6, DHX15, DHX9, DIS3, EIF3A, EIF3B, EIF3C, EIF3D,
EIF3I, EIF3L, EIF3M, EIF4B, EIF4H, ELAVL1, ERH, EWSR1, FUBP1, FUS, G3BP1, G3BP2, GEMIN5, GTF2I, H4C6, HDLBP, HMGB1, HMGB2, HMGB3, HNRNPA0, HNRNPA1, HNRNPA2B1, HNRNPA3, HNRNPAB, HNRNPD,
HNRNPDL, HNRNPF, HNRNPH1, HNRNPH3, HNRNPK, HNRNPL, HNRNPM, HNRNPR, HNRNPU, HSPA8, ILF2, ILF3, KCNAB1, KCNAB2, KHDRBS1, KHSRP, KPNA2, LIG3, LRPPRC, LSM14A, LSM2, LSM6, MATR3, MPG, MPO,
MSH2, MTDH, MTREX, NONO, NUCLEOLIN, NUDT21, NXF1, PABPC1, PABPN1, PARP1, PCBP1, POLD1, POLD2, POLD3, PRKDC, PRMT1, PSPC1, PTBP1, PUF60, RAMAC, RASAL3, RBM10, RBM14, RBM39, RBMX,
RECQL, RFC1, RFC2, RNMT, RPL17, RPL22, RPL23, RPL23A, RPL24, RPL26, RPL27A, RPL31, RPL35, RPL36A, RPL37, RPL38, RPL6, RPS10, RPS11, RPS12, RPS13, RPS14, RPS15A, RPS17, RPS18,
RPS2, RPS23, RPS24, RPS25, RPS26, RPS28, RPS29, RPS3, RPS3A, RPS4X, RPS6, RPS7, RPS8, RTCB, RTRAF, SCAF11, SERBP1, SF3B2, SF3B3, SFPQ, SLIRP, SND1, SNRPD2, SREK1, SRP14,
SRP9, SRSF11, SRSF2, SRSF3, SRSF5, SRSF6, SRSF7, SSB, STRAP, SUB1, SYNCRIP, TAF15, TARDBP, THRAP3, TIA1, TIAL1, TRMT6, TRMT61A, TSN, TUBB, U2AF1, U2AF2, USP10, XRCC1, XRCC5,
XRCC6, ZFP91, ZNF787, ZRANB2

Gene list: NUDT16
nudix (nucleoside diphosphate linked moiety X)-type motif 16.  (NCBI Entrez Gene Database, 131870)
Link: http://www.ncbi.nlm.nih.gov/gene/131870
